Organism: Saccharomyces cerevisiae S288C
Source: Gene Ontology annotations
Aspect: cellular component
Evidence codes: IEA electronic annotation; IPI physical interaction

Genes annotated directly (2):
- TAD2 (tRNA(adenine34) deaminase): part of, IPI PMID:10550050; IEA
- TAD3 (Tad3p): part of, IPI PMID:10550050

GO term: tRNA-specific adenosine-34 deaminase complex
A protein complex that possesses tRNA-specific adenosine-34 deaminase activity. In eukaryotes the complex is a heterodimer; the subunits are known as Tad2p and Tad3p in yeasts and Adat2 and Adat3 in human.
Identifier: GO:0052718
Synonyms: tRNA-A34 deaminase complex
Parent terms: is a intracellular protein-containing complex; is a catalytic complex
